lipin
Homo sapiens, Harmonizome dataset GeneRIF Biological Term Annotations

Set type: biological term
Association: gene-biological term associations from literature-supported statements describing functions of genes
Measurement: association by literature curation

Genes (7):
- CNEP1R1 (CTD nuclear envelope phosphatase 1 regulatory subunit 1)
- CTDNEP1 (CTD nuclear envelope phosphatase 1)
- INS (insulin)
- LPIN1 (lipin 1)
- LPIN2 (lipin 2)
- LPIN3 (lipin 3)
- PLPP1 (phospholipid phosphatase 1)
